Organism: Homo sapiens
Source: miEAA, miRPathDB GO Biological process mature

microRNAs (9):
- hsa-miR-106a-5p
- hsa-miR-138-5p
- hsa-miR-146a-5p
- hsa-miR-146b-5p
- hsa-miR-155-5p
- hsa-miR-199a-5p
- hsa-miR-451a
- hsa-miR-892b
- hsa-miR-93-5p

microRNA set: cellular response to interleukin-1
